GO term: tendon cell differentiation
Species: Rattus norvegicus
Database: Gene Ontology annotations
Description: The process in which a relatively unspecialized cell acquires the specialized features of a tendon cell. Tendon cell are elongated fibrocytes in which the cytoplasm is stretched between the collagen fibres of the tendon. Tendon cells have a central cell nucleus with a prominent nucleolus, a well-developed rough endoplasmic reticulum, and are responsible for synthesis and turnover of tendon fibres and ground substance.
Identifier: GO:0035990
Synonyms: muscle attachment cell differentiation
Parent terms: is a cell differentiation; part of tendon formation
Aspect: biological process
Evidence codes: IEP expression pattern; IMP mutant phenotype; ISO sequence orthology; ISS sequence or structural similarity

Genes annotated directly (4):
- Bmp4 (bone morphogenetic protein 4): involved in, ISS; ISO
- Mkx (mohawk homeobox): acts upstream of or within, ISO | involved in, IMP PMID:27370800
- Scx (scleraxis bHLH transcription factor): involved in, ISO
- Tnmd (tenomodulin): involved in, IEP PMID:21412429
